Organism: Homo sapiens
Source: DisGeNET, all sources
Class: Disease or Syndrome

Score 0.3 or more (8):
- LHCGR (luteinizing hormone/choriogonadotropin receptor)
- GNAS (GNAS complex locus)
- GNRH1 (gonadotropin releasing hormone 1)
- IGF1 (insulin like growth factor 1)
- LHB (luteinizing hormone subunit beta)
- PTGS2 (prostaglandin-endoperoxide synthase 2)
- MKRN3 (makorin ring finger protein 3)
- KISS1R (KISS1 receptor)

Score below 0.1, mostly text-mined (6):
CD44 CYP19A1 MAS1 PTH RMRP BRD2

Disease: Testotoxicosis
UMLS: C1504412
